# N-(1-Naphthyl)ethylenediamine

Organism: Homo sapiens
Source: DSigDB
Evidence: Therapeutic Target Database

Inhibitor (5):
CA6 CA4 CA9 CA14 CA12
